Gene set: myofibril (GO:0030016)
Species: Caenorhabditis elegans
Database: WormEnrichr library GO Cellular Component GeneRIF Predicted zscore
Set type: genes predicted for the term from their co-expression with genes already linked to it

Genes (200):
act-1 acy-3 alp-1 asb-2 atgp-1 atn-1 bam-2 bar-1 blmp-1 C05D10.4 C11E4.6 C14A4.12 C18B2.5 C18D11.1 C34F6.10 ccch-1 ceh-18 cor-1 cpna-1 cpna-2 D2092.4 dapk-1 deb-1 dec-7 dim-1
dlk-1 dnbp-1 dpf-1 dyc-1 dys-1 eat-17 eff-1 egl-13 egl-15 egl-19 egl-44 emb-9 eps-8 exc-5 exc-7 F07A11.4 F10G8.8 F13D2.1 F14B8.5 F21C10.7 F22E12.1 F32B5.7 F35A5.1 F35H10.10 F36G3.1
F40A3.6 F42C5.9 F42H10.3 F43B10.1 F44A2.5 F44B9.2 F49E2.5 F54D1.6 fbxl-4 fdgt-1 feh-1 fln-2 frm-3 fut-8 gas-1 gei-1 gei-15 gfrl-1 gid-2 gldi-9 gon-1 gyg-1 hda-4 him-4 hlb-1
hpo-28 hsp-25 hum-4 ifa-1 ifb-1 ifd-1 ifo-1 ifp-1 inx-1 inx-13 inx-5 itx-1 jph-1 K09A9.6 ketn-1 kin-2 kin-29 kin-36 klp-3 kola-1 kvs-5 lec-3 let-2 let-805 lev-11
lim-9 maph-1.1 mca-2 mct-4 mig-6 mlc-1 mlk-1 mrp-1 mup-2 mup-4 mxt-1 myo-1 myo-2 myo-3 ncx-2 nep-2 nhl-1 nhr-3 nhr-41 nkb-3 nlg-1 nrfl-1 oac-46 pat-12 pat-2
pat-4 pes-7 plc-1 pqn-35 prmn-1 ptc-3 ptp-1 rga-5 rgl-1 rig-6 rrc-1 saeg-1 sdha-1 sem-4 set-30 sfxn-5 shn-1 slo-1 sma-5 soc-2 sorb-1 spv-1 T12D8.9 T13H5.1 T19D12.1
T21B6.3 T23E7.2 T23F2.2 T28D6.4 tag-278 tag-343 tax-6 tmc-2 tmem-24 tni-1 tns-1 tnt-3 tpa-1 trak-1 tric-1B.1 tsp-14 twk-8 uig-1 unc-112 unc-15 unc-22 unc-36 unc-43 unc-44 unc-52
unc-53 unc-68 unc-70 unc-82 unc-83 unc-89 unc-95 unc-96 vab-10 vab-19 vha-12 vha-13 vha-5 W05B5.1 W05F2.4 wdr-62 Y43E12A.2 Y43F8B.1 Y44A6D.3 Y45F10B.13 ZC190.4 zfh-2 zig-12 zipt-13 zyx-1
